Organism: Homo sapiens
Source: Harmonizome dataset HMDB Metabolites of Enzymes
Set type: metabolite
Association: protein-metabolite associations by manual literature curation
Measurement: association by literature curation

Genes (39):
- B3GALT5 (beta-1,3-galactosyltransferase 5)
- B3GNT5 (UDP-GlcNAc:betaGal beta-1,3-N-acetylglucosaminyltransferase 5)
- CD1A (CD1a molecule)
- CD1B (CD1b molecule)
- CD1C (CD1c molecule)
- CD1D (CD1d molecule)
- CD1E (CD1e molecule)
- CPTP (ceramide-1-phosphate transfer protein)
- GBA2 (glucosylceramidase beta 2)
- GBGT1 (globoside alpha-1,3-N-acetylgalactosaminyltransferase 1 (FORS blood group))
- GLTP (glycolipid transfer protein)
- GLTPD2 (glycolipid transfer protein domain containing 2)
- GM2A (ganglioside GM2 activator)
- GPAA1 (glycosylphosphatidylinositol anchor attachment 1)
- LBP (lipopolysaccharide binding protein)
- NPC2 (NPC intracellular cholesterol transporter 2)
- PIGA (phosphatidylinositol glycan anchor biosynthesis class A)
- PIGB (phosphatidylinositol glycan anchor biosynthesis class B)
- PIGC (phosphatidylinositol glycan anchor biosynthesis class C)
- PIGF (phosphatidylinositol glycan anchor biosynthesis class F)
- PIGG (phosphatidylinositol glycan anchor biosynthesis class G (EMM blood group))
- PIGH (phosphatidylinositol glycan anchor biosynthesis class H)
- PIGK (phosphatidylinositol glycan anchor biosynthesis class K)
- PIGL (phosphatidylinositol glycan anchor biosynthesis class L)
- PIGM (phosphatidylinositol glycan anchor biosynthesis class M)
- PIGN (phosphatidylinositol glycan anchor biosynthesis class N)
- PIGO (phosphatidylinositol glycan anchor biosynthesis class O)
- PIGP (phosphatidylinositol glycan anchor biosynthesis class P)
- PIGQ (phosphatidylinositol glycan anchor biosynthesis class Q)
- PIGS (phosphatidylinositol glycan anchor biosynthesis class S)
- PIGT (phosphatidylinositol glycan anchor biosynthesis class T)
- PIGU (phosphatidylinositol glycan anchor biosynthesis class U)
- PIGV (phosphatidylinositol glycan anchor biosynthesis class V)
- PIGW (phosphatidylinositol glycan anchor biosynthesis class W)
- PIGX (phosphatidylinositol glycan anchor biosynthesis class X)
- PIGY (phosphatidylinositol glycan anchor biosynthesis class Y)
- PIGZ (phosphatidylinositol glycan anchor biosynthesis class Z (Gwada blood group))
- PLEKHA8 (pleckstrin homology domain containing A8)
- PLEKHA8P1 (pleckstrin homology domain containing A8 pseudogene 1)

Gene list: Ganglioside GD2 (d18:1/22:1(13Z))
Link: http://www.hmdb.ca/metabolites/HMDB11854
